GO term: lactose catabolic process
Species: Xenopus tropicalis
Database: Gene Ontology annotations
Description: The chemical reactions and pathways resulting in the breakdown of lactose, the disaccharide galactopyranosyl-glucose.
Identifier: GO:0005990
Synonyms: lactose breakdown; lactose catabolism; lactose degradation
Parent terms: is a lactose metabolic process; is a disaccharide catabolic process
Aspect: biological process
Evidence codes: IBA biological aspect of ancestor

Genes annotated directly (2):
- lct (lactase-phlorizin hydrolase): involved in, IBA
- lct.2 (lactase, gene 2): involved in, IBA
